# projection

Organism: Homo sapiens
Source: Harmonizome dataset GeneRIF Biological Term Annotations
Set type: biological term
Association: gene-biological term associations from literature-supported statements describing functions of genes
Measurement: association by literature curation

Genes (23):
- AKT1 (AKT serine/threonine kinase 1)
- BCL11B (BCL11 transcription factor B)
- CFTR (CF transmembrane conductance regulator)
- CHRDL1 (chordin like 1)
- CNR1 (cannabinoid receptor 1)
- DCTN1 (dynactin subunit 1)
- DPYSL2 (dihydropyrimidinase like 2)
- FEZF2 (FEZ family zinc finger 2)
- GSX2 (GS homeobox 2)
- IL2 (interleukin 2)
- LTC4S (leukotriene C4 synthase)
- MAP4 (microtubule associated protein 4)
- MAPT (microtubule associated protein tau)
- NGFR (nerve growth factor receptor)
- NTRK1 (neurotrophic receptor tyrosine kinase 1)
- PPP1R1B (protein phosphatase 1 regulatory inhibitor subunit 1B)
- PVALB (parvalbumin)
- RGS4 (regulator of G protein signaling 4)
- ROBO1 (roundabout guidance receptor 1)
- SMARCA4 (SWI/SNF related BAF chromatin remodeling complex subunit ATPase 4)
- SNCA (synuclein alpha)
- SRGAP1 (SLIT-ROBO Rho GTPase activating protein 1)
- TYR (tyrosinase)
